# PMC7037830 F4

Organism: Homo sapiens
Source: Enrichr library PFOCR Pathways 2023
Set type: genes read from a pathway figure of a published paper
Resource: https://pfocr.wikipathways.org/

Genes (12):
IRAK1, IRAK2, IRAK4, IRF3, MAK, MYD88, TAB1, TBK1, TIRAP, TLR4, TRAF3, TRAF6

Study: PMC7037830
